Association Between Physico-Chemical Features and Toxicity Associated Pathways
Homo sapiens, miEAA, miRPathDB WikiPathways mature

microRNAs (100):
- hsa-let-7a-3p
- hsa-let-7b-3p
- hsa-let-7c-5p
- hsa-let-7f-1-3p
- hsa-let-7f-2-3p
- hsa-miR-101-3p
- hsa-miR-105-5p
- hsa-miR-1185-1-3p
- hsa-miR-1185-2-3p
- hsa-miR-125a-5p
- hsa-miR-125b-5p
- hsa-miR-126-3p
- hsa-miR-132-3p
- hsa-miR-133a-3p
- hsa-miR-133a-5p
- hsa-miR-133b
- hsa-miR-135a-5p
- hsa-miR-138-5p
- hsa-miR-142-3p
- hsa-miR-145-5p
- hsa-miR-146a-5p
- hsa-miR-146b-5p
- hsa-miR-148a-3p
- hsa-miR-148a-5p
- hsa-miR-152-3p
- hsa-miR-155-5p
- hsa-miR-15b-5p
- hsa-miR-184
- hsa-miR-188-5p
- hsa-miR-193a-3p
- hsa-miR-196b-5p
- hsa-miR-199a-5p
- hsa-miR-19a-3p
- hsa-miR-200a-3p
- hsa-miR-200b-3p
- hsa-miR-200c-3p
- hsa-miR-203a-3p
- hsa-miR-203a-5p
- hsa-miR-21-5p
- hsa-miR-212-3p
- hsa-miR-216b-5p
- hsa-miR-22-3p
- hsa-miR-221-3p
- hsa-miR-27a-3p
- hsa-miR-27a-5p
- hsa-miR-30c-5p
- hsa-miR-3134
- hsa-miR-3147
- hsa-miR-33b-5p
- hsa-miR-34a-5p
- hsa-miR-365a-3p
- hsa-miR-3675-5p
- hsa-miR-369-3p
- hsa-miR-3690
- hsa-miR-374b-5p
- hsa-miR-376c-3p
- hsa-miR-378a-3p
- hsa-miR-3936
- hsa-miR-4254
- hsa-miR-4261
- hsa-miR-429
- hsa-miR-449a
- hsa-miR-451a
- hsa-miR-4527
- hsa-miR-4641
- hsa-miR-4643
- hsa-miR-4675
- hsa-miR-4689
- hsa-miR-4691-3p
- hsa-miR-4741
- hsa-miR-4789-5p
- hsa-miR-487a-3p
- hsa-miR-494-3p
- hsa-miR-497-5p
- hsa-miR-515-3p
- hsa-miR-519e-3p
- hsa-miR-542-3p
- hsa-miR-5581-3p
- hsa-miR-5583-3p
- hsa-miR-625-3p
- hsa-miR-6503-5p
- hsa-miR-663a
- hsa-miR-6753-3p
- hsa-miR-6796-5p
- hsa-miR-6818-5p
- hsa-miR-6846-3p
- hsa-miR-6859-3p
- hsa-miR-6866-3p
- hsa-miR-6881-5p
- hsa-miR-7-1-3p
- hsa-miR-7-5p
- hsa-miR-7107-3p
- hsa-miR-7155-3p
- hsa-miR-7852-3p
- hsa-miR-7973
- hsa-miR-8060
- hsa-miR-875-5p
- hsa-miR-98-3p
- hsa-miR-98-5p
- hsa-miR-99b-3p
